Organism: Gallus gallus
Source: miEAA, miRBase Cluster precursor

microRNAs (2):
gga-mir-203b, gga-mir-203a

microRNA set: chr5 50769282 50769380
